Organism: Mus musculus (genes given as human orthologs)
Source: Harmonizome dataset MPO Gene-Phenotype Associations
Set type: phenotype
Association: gene-phenotype associations from phenotyping studies of knockout mice
Measurement: association by various assays depending on phenotype

Genes (30):
EFNB3, ALCAM, UNC5C, TOP2B, CHAT, NRG1, CHN1, MUSK, EPHA4, GAN, DYNC1H1, CHRNG, RET, GDNF, SEMA3E, SLC5A7, ERBB2, ECEL1, LMNB1, ETV4, GFRA1, CLIP3, ERBB4, ALS2, ISL2,
CLP1, FBXO45, NKX2-8, SLC18A3, MET

Gene list: abnormal motor neuron innervation pattern
any changes in the placement, morphology or number of motor nerve fibers to an effector motor tissue, or failure of refinement of neuronal connections during development (Mammalian Phenotype Ontology, MP_0000940)
Link: http://www.informatics.jax.org/searches/Phat.cgi?id=MP:0000940
